Organism: Homo sapiens
Source: Harmonizome dataset COSMIC Cell Line Gene CNV Profiles
Set type: cell line
Association: gene-cell line associations by copy number variation of gene across cell lines
Measurement: copy number variation by microarray

High copy number (5):
HPVC1, VSTM2A, SEC61G, EGFR-AS1, EGFR

Low copy number (89):
- HAND2 (heart and neural crest derivatives expressed 2)
- MIR4276 (microRNA 4276)
- HPGD (15-hydroxyprostaglandin dehydrogenase)
- SCRG1 (stimulator of chondrogenesis 1)
- CEP44 (centrosomal protein 44)
- HMGB2 (high mobility group box 2)
- SAP30 (Sin3A associated protein 30)
- GALNT7 (polypeptide N-acetylgalactosaminyltransferase 7)
- FBXO8 (F-box protein 8)
- POTEH (POTE ankyrin domain family member H)
- LRRC4C (leucine rich repeat containing 4C)
- OR5AS1 (olfactory receptor family 5 subfamily AS member 1)
- OR8I2 (olfactory receptor family 8 subfamily I member 2)
- OR4C15 (olfactory receptor family 4 subfamily C member 15)
- OR8H2 (olfactory receptor family 8 subfamily H member 2)
- OR8K5 (olfactory receptor family 8 subfamily K member 5)
- OR4C16 (olfactory receptor family 4 subfamily C member 16)
- OR8H3 (olfactory receptor family 8 subfamily H member 3)
- OR8J3 (olfactory receptor family 8 subfamily J member 3)
- OR10AG1 (olfactory receptor family 10 subfamily AG member 1)
- TRIM51 (tripartite motif-containing 51)
- OR5L1 (olfactory receptor family 5 subfamily L member 1)
- OR5I1 (olfactory receptor family 5 subfamily I member 1)
- OR8U8 (olfactory receptor family 8 subfamily U member 8)
- OR9G4 (olfactory receptor family 9 subfamily G member 4)
- OR5L2 (olfactory receptor family 5 subfamily L member 2)
- OR5F1 (olfactory receptor family 5 subfamily F member 1)
- OR9G9 (olfactory receptor family 9 subfamily G member 9)
- OR5D16 (olfactory receptor family 5 subfamily D member 16)
- OR7E5P (olfactory receptor family 7 subfamily E member 5 pseudogene)
- OR5D13 (olfactory receptor family 5 subfamily D member 13)
- OR5D18 (olfactory receptor family 5 subfamily D member 18)
- OR4A15 (olfactory receptor family 4 subfamily A member 15)
- OR4A16 (olfactory receptor family 4 subfamily A member 16)
- OR5W2 (olfactory receptor family 5 subfamily W member 2)
- OR5D14 (olfactory receptor family 5 subfamily D member 14)
- OR5M10 (olfactory receptor family 5 subfamily M member 10)
- OR5M1 (olfactory receptor family 5 subfamily M member 1)
- OR5M3 (olfactory receptor family 5 subfamily M member 3)
- OR5M9 (olfactory receptor family 5 subfamily M member 9)
- OR5M8 (olfactory receptor family 5 subfamily M member 8)
- OR5AR1 (olfactory receptor family 5 subfamily AR member 1)
- LOC100507205
- OR5M11 (olfactory receptor family 5 subfamily M member 11)
- OR8U3 (olfactory receptor family 8 subfamily U member 3)
- OR8H1 (olfactory receptor family 8 subfamily H member 1)
- ASTN2 (astrotactin 2)
- OR8J1 (olfactory receptor family 8 subfamily J member 1)
- OR8K3 (olfactory receptor family 8 subfamily K member 3 (gene/pseudogene))
- OR8K1 (olfactory receptor family 8 subfamily K member 1)
- OR5AP2 (olfactory receptor family 5 subfamily AP member 2)
- OR5T2 (olfactory receptor family 5 subfamily T member 2)
- OR5T3 (olfactory receptor family 5 subfamily T member 3)
- OR5T1 (olfactory receptor family 5 subfamily T member 1)
- OR4C46 (olfactory receptor family 4 subfamily C member 46)
- OR4A5 (olfactory receptor family 4 subfamily A member 5)
- SNORD32B (small nucleolar RNA, C/D box 32B)
- HNRNPKP3 (heterogeneous nuclear ribonucleoprotein K pseudogene 3)
- MIR129-2 (microRNA 129-2)
- TTC17 (tetratricopeptide repeat domain 17)
- API5 (apoptosis inhibitor 5)
- GLRA3 (glycine receptor alpha 3)
- MIR670 (microRNA 670)
- OR5J2 (olfactory receptor family 5 subfamily J member 2)
- TRIM51HP (tripartite motif-containing 51H, pseudogene)
- TRIM48 (tripartite motif containing 48)
- LPP (LIM domain containing preferred translocation partner in lipoma)
- PWRN2 (Prader-Willi region non-protein coding RNA 2)
- OR4C11 (olfactory receptor family 4 subfamily C member 11)
- MIR876 (microRNA 876)
- MIR873 (microRNA 873)
- C9orf72 (C9orf72-SMCR8 complex subunit)
- IFNK (interferon kappa)
- EQTN (equatorin)
- MOB3B (MOB kinase activator 3B)
- REXO6P (RNA exonuclease 6, pseudogene)
- LRRC19 (leucine rich repeat containing 19)
- CAAP1 (caspase activity and apoptosis inhibitor 1)
- TEK (TEK receptor tyrosine kinase)
- PLAA (phospholipase A2 activating protein)
- IFT74 (intraflagellar transport 74)
- AMY1A (amylase alpha 1A)
- AMY2A (amylase alpha 2A)
- LINGO2 (leucine rich repeat and Ig domain containing 2)
- LOC100506422
- TUSC1 (tumor suppressor candidate 1)
- IZUMO3 (IZUMO family member 3)
- ELAVL2 (ELAV like RNA binding protein 2)
- CES1P1 (carboxylesterase 1 pseudogene 1)

Gene set: NCI-H1838
disease: adenocarcinoma; non-small cell lung cancer (Cell Line Ontology, CLO_0008023)
